positive regulation of mitochondrial DNA replication
Aspergillus nidulans FGSC A4, Gene Ontology annotations

Any process that increases the rate, frequency or extent of the process in which new strands of DNA are synthesized in the mitochondrion.

Identifier: GO:0090297
Parent terms: is a regulation of mitochondrial DNA replication; is a positive regulation of mitochondrial DNA metabolic process; is a positive regulation of DNA-templated DNA replication
Regulates: positively regulates mitochondrial DNA replication
Aspect: biological process
Evidence codes: IBA biological aspect of ancestor

Genes annotated directly (1):
- ANIA_07742 (single-stranded DNA-binding protein): involved in, IBA
